Organism: Aspergillus nidulans FGSC A4
Source: Gene Ontology annotations
Aspect: cellular component
Evidence codes: IEA electronic annotation

Genes annotated directly (3):
- ANIA_04867 (protein gcpC): part of, IEA
- ANIA_05873 (protein gcpB): part of, IEA
- mipA: part of, IEA

GO term: gamma-tubulin small complex
A complex usually comprising two gamma-tubulin molecules and two conserved non-tubulin proteins. Some gamma-tubulin small complexes are thought to be the repeating unit making up the core of the gamma-tubulin ring complex.
Identifier: GO:0008275
Synonyms: gammaTuSC
Parent terms: is a gamma-tubulin complex
